# nucleus leading edge

Organism: Schizosaccharomyces pombe
Source: Gene Ontology annotations
Aspect: cellular component
Evidence codes: IDA direct assay

The area of a motile nucleus closest to the direction of movement.

Genes annotated directly (8):
- bqt2 (bouquet formation protein Bqt2): is active in, IDA (existence overlaps meiotic prophase I) PMID:16615890
- pcp1 (gamma tubulin complex linker, pericentrin/kendrin Pcp1): is active in, IDA (existence overlaps meiotic prophase I) PMID:11901107
- rap1 (telomere-binding protein Rap1): is active in, IDA (existence overlaps meiotic prophase I) PMID:11676924
- bqt1 (bouquet formation protein Bqt1): is active in, IDA (existence overlaps meiotic prophase I) PMID:16615890
- taz1 (telomere length regulator): is active in, IDA (existence overlaps meiotic prophase I) PMID:11676924
- dlc1 (dynein light chain Dlc1): is active in, IDA (existence overlaps meiotic prophase I) PMID:11907273
- dli1 (meiotic dynein intermediate light chain Dli1/Dil1): is active in, IDA (existence overlaps meiotic prophase I) PMID:20404563
- ssm4 (dynactin microtubule-binding subunit, p150-Glued Ssm4): is active in, IDA (existence overlaps meiotic prophase I) PMID:15509865

Identifier: GO:0110092
Parent terms: is a cellular anatomical structure; part of nucleus
